# dilated proximal convoluted tubule

Organism: Mus musculus
Source: Mouse Genome Informatics, Mammalian Phenotype annotations of single-gene genotypes

stretched or widened aperture of the luminal space of one or more of the proximal convoluted kidney tubules

Genes whose perturbation gives this phenotype (24):
- Alms1 (ALMS1, centrosome and basal body associated): Alms1<Gt(XH152)Byg>/Alms1<Gt(XH152)Byg> PMID:16000322
- Arhgap35 (Rho GTPase activating protein 35): Arhgap35<m1Bchd>/Arhgap35<m1Bchd> PMID:26859289
- Bcl2 (B cell leukemia/lymphoma 2): Bcl2<tm1Sjk>/Bcl2<tm1Sjk> PMID:8402909; Bcl2<tm1Tsu>/Bcl2<tm1Tsu> PMID:7812968
- Br (brachyrrhine): Br/Br PMID:11511678
- Cd151 (CD151 antigen): Cd151<tm1Nki>/Cd151<tm1Nki> PMID:17015618
- Cdh4 (cadherin 4): Cdh4<tm1Semb>/Cdh4<tm1Semb> PMID:11839813
- Col4a1 (collagen, type IV, alpha 1): Col4a1<tm1.1Ics>/Col4a1<tm1.1Ics> PMID:26260163
- Dzip1l (DAZ interacting protein 1-like): Dzip1l<warpy>/Dzip1l<warpy> PMID:28530676
- Fgfr2 (fibroblast growth factor receptor 2): Fgfr2<tm2.3Dsn>/Fgfr2<+> PMID:11274405
- Gadd45a (growth arrest and DNA-damage-inducible 45 alpha): Gadd45a<tm1Ajf>/Gadd45a<tm1Ajf> PMID:11970874
- Ift88 (intraflagellar transport 88): Ift88<Tg737Rpw>/Ift88<Tg737Rpw> PMID:10804177; Ift88<Tg737Rpw>/Ift88<tm1Rpw> PMID:10804177
- Invs (inversin): Invs<inv>/Invs<inv> PMID:15213262
- Kirrel1 (kirre like nephrin family adhesion molecule 1): Kirrel1<Gt(VICTR20)20Lex>/Kirrel1<Gt(VICTR20)20Lex> PMID:11416156
- Nek8 (NIMA (never in mitosis gene a)-related expressed kinase 8): Nek8<tm1Bei>/Nek8<tm1Bei> PMID:23274954
- Nphs1 (nephrosis 1, nephrin): Nphs1<tm1Ktry>/Nphs1<tm1Ktry> PMID:11136707
- Nphs2 (nephrosis 2, podocin): Nphs2<tm1Antc>/Nphs2<tm1Antc> PMID:14701729; Nphs2<tm2.1Antc>/Nphs2<tm2.1Antc> PMID:18288100
- Pkd1 (polycystin 1, transient receptor potential channel interacting): Pkd1<tm1Jzh>/Pkd1<tm1Jzh> PMID:9326937; Pkd1<tm1.1Pcha>/Pkd1<tm1.1Pcha> PMID:23064367
- Pkd2 (polycystin 2, transient receptor potential cation channel): Pkd2<tm1Gwu>/Pkd2<tm1Gwu> PMID:18782757
- Pkhd1 (polycystic kidney and hepatic disease 1): Pkhd1<tm1Cjwa>/Pkhd1<tm1Cjwa> PMID:17519956; Pkhd1<tm1Gwu>/Pkhd1<tm1Gwu> PMID:18235088; Pkhd1<tm2Cjwa>/Pkhd1<tm2Cjwa> PMID:22021705; 2 more
- Pmm2 (phosphomannomutase 2): Pmm2<tm1.1Jins>/Pmm2<tm2.1Jins> PMID:27053713
- Tfap2b (transcription factor AP-2 beta): Tfap2b<tm1Rbu>/Tfap2b<tm1Rbu> PMID:12695560
- Tns1 (tensin 1): Tns1<tm1Efu>/Tns1<tm1Efu> PMID:9087448
- Vegfa (vascular endothelial growth factor A): Vegfa<tm1Pec>/Vegfa<tm1Pec> PMID:12039984
- Wwtr1 (WW domain containing transcription regulator 1): Wwtr1<tm1Whun>/Wwtr1<tm1Whun> PMID:17251353

Identifier: MP:0009050
Synonyms: dilated proximal convoluted kidney tubules; dilated proximal convoluted renal tubules; dilated proximal convoluted tubules; dilated proximal renal tubules; proximal convoluted tubule dilation; proximal convoluted tubule ectasia
Parent terms: is a dilated renal tubule; is a abnormal proximal convoluted tubule morphology
